Organism: Homo sapiens
Source: CellMarker 2.0
Tissue: Skin
Condition: Head And Neck Squamous Cell Carcinoma

Marker genes (3):
- CD3: experiment (PMID 35418195)
- CD4 (CD4 molecule): experiment (PMID 35418195)
- IL2RA (interleukin 2 receptor subunit alpha): reported as CD25; experiment (PMID 35418195)

Cell type: Regulatory T(Treg) cell, Skin, Head And Neck Squamous Cell Carcinoma
Cell Ontology: CL:0000815
Papers: PD-L1 and ICOSL discriminate human Secretory and Helper dendritic cells in cancer, allergy and autoimmunity. Nature communications 2022 (PMID 35418195)
